Organism: Mus musculus
Source: Gene Ontology annotations
Aspect: biological process
Evidence codes: IEA electronic annotation; ISO sequence orthology

Genes annotated directly: involved in, IEA; ISO (4):
Actb, Actg1, Cldn19, Cldn3

GO term: regulation of transepithelial transport
Any process that modulates the frequency, rate or extent of transepithelial transport.
Identifier: GO:0150111
Parent terms: is a regulation of transport
Regulates: regulates transepithelial transport
